Phenotype: Tricuspid valve prolapse
Species: Homo sapiens
Database: Human Phenotype Ontology gene annotations
Description: One or more of the leaflets (cusps) of the tricuspid valve bulges back into the right atrium upon contraction of the right ventricle.
Identifier: HP:0001704
Parent terms: is a Abnormal tricuspid valve morphology

Genes with this phenotype in their diseases (15):
- COL5A1 (collagen type V alpha 1 chain): Classical Ehlers-Danlos syndrome (ORPHA:287, very rare)
- KRAS (KRas proto-oncogene, GTPase): Encephalocraniocutaneous lipomatosis (ORPHA:2396, frequent); Noonan syndrome 3 (OMIM:609942, 1/5)
- FBN1 (fibrillin 1): Marfan syndrome (OMIM:154700, 31/58); Neonatal Marfan syndrome (ORPHA:284979, very frequent)
- TBX5 (T-box transcription factor 5): Holt-Oram syndrome (OMIM:142900, 1/1)
- COL1A1 (collagen type I alpha 1 chain): Classical Ehlers-Danlos syndrome (ORPHA:287, very rare)
- HCCS (holocytochrome c synthase): Microphthalmia with linear skin defects syndrome (ORPHA:2556, occasional)
- CHST14 (carbohydrate sulfotransferase 14): Ehlers-Danlos syndrome, musculocontractural type 1 (OMIM:601776, 1/5)
- GALE (UDP-galactose-4-epimerase): thrombocytopenia 13, syndromic (OMIM:620776, 1/9)
- PLD1 (phospholipase D1): cardiac valvular defect, developmental (OMIM:212093)
- FLNA (filamin A): Melnick-Needles syndrome (OMIM:309350)
- COL5A2 (collagen type V alpha 2 chain): Classical Ehlers-Danlos syndrome (ORPHA:287, very rare)
- NDUFB11 (NADH:ubiquinone oxidoreductase subunit B11): Microphthalmia with linear skin defects syndrome (ORPHA:2556, occasional)
- COX7B (cytochrome c oxidase subunit 7B): Microphthalmia with linear skin defects syndrome (ORPHA:2556, occasional)
- PCGF2 (polycomb group ring finger 2): turnpenny-fry syndrome (OMIM:618371)
- FGFR1 (fibroblast growth factor receptor 1): Encephalocraniocutaneous lipomatosis (ORPHA:2396, frequent)
